GO term: neuron maturation
Species: Mus musculus
Database: Gene Ontology annotations
Description: A developmental process, independent of morphogenetic (shape) change, that is required for a neuron to attain its fully functional state.
Identifier: GO:0042551
Parent terms: is a cell maturation; part of neuron development
Child terms with annotated genes: neuron remodeling (18); neuronal ion channel clustering (15)
Aspect: biological process
Evidence codes: IBA biological aspect of ancestor; IDA direct assay; IEA electronic annotation; IGI genetic interaction; IMP mutant phenotype; ISO sequence orthology; ISS sequence or structural similarity

Genes annotated directly (19):
- Actl6b (actin-like 6B): involved in, ISS; IEA; ISO
- B4galt5 (UDP-Gal:betaGlcNAc beta 1,4-galactosyltransferase, polypeptide 5): involved in, IMP PMID:30114188
- B4galt6 (UDP-Gal:betaGlcNAc beta 1,4-galactosyltransferase, polypeptide 6): involved in, IMP PMID:30114188
- Ccdc39 (coiled-coil domain containing 39): acts upstream of or within, IMP PMID:34992132
- Cdkn1c (cyclin dependent kinase inhibitor 1C): acts upstream of or within, IMP (occurs in midbrain; results in maturation of dopaminergic neuron) PMID:14671317
- Fbxo41 (F-box protein 41): acts upstream of or within, IMP PMID:35372812
- Fev (FEV transcription factor, ETS family member): acts upstream of or within, IMP PMID:20818386
- Irx5 (Iroquois homeobox 5): acts upstream of or within, IGI with Vsx1 (occurs in retina; results in maturation of OFF-bipolar cell) PMID:18322081
- Kdm1a (lysine (K)-specific demethylase 1A): involved in, ISO; ISS
- Lgi4 (leucine-rich repeat LGI family, member 4): acts upstream of or within, IMP PMID:15282162 | involved in, IBA
- Mecp2 (methyl CpG binding protein 2): acts upstream of or within, IMP (occurs in cortical layer III; results in maturation of pyramidal neuron) PMID:15519245; IMP PMID:17532643; IMP PMID:18295506
- Nr4a2 (nuclear receptor subfamily 4, group A, member 2): acts upstream of or within, IMP (results in maturation of dopaminergic neuron) PMID:10585298
- Nrxn1 (neurexin I): involved in, IDA PMID:15620359
- Rb1 (RB transcriptional corepressor 1): acts upstream of or within, IMP (occurs in sensory ganglion; results in maturation of neuron) PMID:7958874
- Ret (ret proto-oncogene): acts upstream of or within, IMP (occurs in inferior cervical ganglion; results in maturation of cholinergic neuron) PMID:15233745
- Smim45 (small integral membrane protein 45): involved in, IEA; ISO
- Spg21 (SPG21, maspardin): acts upstream of or within, IMP PMID:26978163
- Srrm4 (serine/arginine repetitive matrix 4): involved in, IBA
- Vsx1 (visual system homeobox 1): acts upstream of or within, IGI with Irx5 (occurs in retina; results in maturation of OFF-bipolar cell) PMID:18322081

Further genes annotated to more specific terms (33):
Abl2 Adgrb3 Akap5 Ank3 Anks1 App C1qa C1ql1 C3 Cntn2 Cntnap2 Cspg4 Dlg2 Ednra Epha8 Farp2 Gldn Gnaq Kcnb1 Kcnip2 Kcnq2 Kcnq3 Lrrc7 Myoc Nfasc
Nrcam Ntn4 Pdgfb Pmp22 Rnd1 Scarf1 Sclt1 Sptbn4
